Organism: Homo sapiens
Source: Alliance of Genome Resources disease annotations
Evidence codes: IAGP association of genotype and phenotype

Associated genes (1):
- RPGR (retinitis pigmentosa GTPase regulator): implicated, IAGP

Disease: X-linked atrophic macular degeneration
A macular degeneration characterized by macular atrophy causing progressive loss of visual acuity with minimal peripheral visual impairment that has material basis in hemizygous mutation in RPGR on chromosome Xp11.4.
Identifier: DOID:0112157
Parent terms: is a X-linked recessive disease; is a X-Linked Macular Dystrophy
